# GO0051117 atpase binding

Organism: Rattus norvegicus
Source: miEAA, miRWalk GO mature

microRNAs (1):
- rno-miR-132-3p
